GO term: response to metformin
Species: Canis lupus familiaris
Database: Gene Ontology annotations
Description: Any process that results in a change in state or activity of a cell or an organism (in terms of movement, secretion, enzyme production, gene expression, etc.) as a result of a metformin stimulus.
Identifier: GO:1901558
Parent terms: is a response to nitrogen compound
Aspect: biological process
Evidence codes: IEA electronic annotation

Genes annotated directly (1):
- GDF15 (growth differentiation factor 15): involved in, IEA
